Organism: Canis lupus familiaris
Source: Gene Ontology annotations
Aspect: biological process
Further genes annotated only to more specific terms: 849
Evidence codes: IBA biological aspect of ancestor; IEA electronic annotation

Genes annotated directly (2):
- CRTAM (cytotoxic and regulatory T cell molecule): involved in, IEA
- CADM1 (cell adhesion molecule 1): involved in, IBA; IEA

GO term: detection of stimulus
The series of events in which a stimulus is received by a cell or organism and converted into a molecular signal.
Identifier: GO:0051606
Synonyms: stimulus detection
Parent terms: is a response to stimulus
Child terms with annotated genes: detection of external stimulus (58); detection of abiotic stimulus (58); detection of chemical stimulus (784); detection of biotic stimulus (17); detection of stimulus involved in sensory perception (800)
